# cell chemotaxis

Organism: Rattus norvegicus
Source: Gene Ontology annotations
Aspect: biological process
Evidence codes: IBA biological aspect of ancestor; IDA direct assay; IEA electronic annotation; IMP mutant phenotype; ISO sequence orthology; ISS sequence or structural similarity

The directed movement of a motile cell guided by a specific chemical concentration gradient. Movement may be towards a higher concentration (positive chemotaxis) or towards a lower concentration (negative chemotaxis).

Genes annotated directly (11):
- Abcc1 (ATP binding cassette subfamily C member 1): involved in, IMP PMID:17050692
- Ccl6 (C-C motif chemokine ligand 6): involved in, IDA PMID:16087246; IBA
- Cx3cr1 (C-X3-C motif chemokine receptor 1): involved in, IMP (occurs in microglial cell) PMID:10415068; IBA
- Defb14 (defensin beta 14): acts upstream of or within, ISO | involved in, IBA
- Dock4 (dedicator of cytokinesis 4): involved in, IBA; IEA; ISO
- Enpp2 (ectonucleotide pyrophosphatase/phosphodiesterase 2): involved in, IMP PMID:17307740
- Ephb1 (Eph receptor B1): involved in, ISS; IEA; ISO
- Itga1 (integrin subunit alpha 1): involved in, IMP PMID:16200076; IEA
- Lox (lysyl oxidase): acts upstream of or within, IMP PMID:18586678; ISO
- Nox1 (NADPH oxidase 1): involved in, IMP PMID:20018867
- Pdgfrb (platelet derived growth factor receptor beta): involved in, ISS; IBA; ISO

Genes annotated directly: acts upstream of or within, ISO (4):
Crkl Tpbg Crk Agr2

Genes annotated directly: involved in, IEA (6):
Cxcl14, Ccl9, Ppbp, Ccl17, Ccl22, Ccl27

Genes annotated directly: involved in, IBA (22):
- Ackr2 (atypical chemokine receptor 2)
- Ackr3 (atypical chemokine receptor 3)
- Ccl3 (C-C motif chemokine ligand 3)
- Ccr10 (C-C motif chemokine receptor 10)
- Ccr1l1 (chemokine (C-C motif) receptor 1-like 1)
- Ccr2 (C-C motif chemokine receptor 2)
- Ccr5 (C-C motif chemokine receptor 5)
- Ccr7 (C-C motif chemokine receptor 7)
- Ccr8 (C-C motif chemokine receptor 8)
- Ccr9 (C-C motif chemokine receptor 9)
- Ccrl2 (C-C motif chemokine receptor like 2)
- Cxcr3 (C-X-C motif chemokine receptor 3)
- Cxcr5 (C-X-C motif chemokine receptor 5)
- Defb17 (defensin beta 17)
- Defb3 (beta-defensin 3)
- Defb33 (defensin beta 33)
- Defb4 (defensin beta 4)
- Defb5 (defensin beta 5)
- Elmo3 (engulfment and cell motility 3)
- Rac1 (Rac family small GTPase 1)
- Rac3 (Rac family small GTPase 3)
- Xcl1 (X-C motif chemokine ligand 1)

Genes annotated directly: involved in, ISO (23):
Agtr1a Arhgef16 Arrb2 Bcar1 Ccl20 Ccl21 Ccl25 Cx3cl1 Cxcl12 Eng Gna14 Gpr183 Hgf Hmgb2 Hmgb2l1 Hmgb2l2 Hoxb9 Kit Lef1 Pdgfra Pip5k1a Prkcd Prkcq

Genes annotated directly: involved in, IEA; ISO (8):
Ccl11, Ccl28, Elmo2, Epha2, Hbegf, Lpar1, Plcb2, Plxnb3

Genes annotated directly: involved in, ISS; ISO (4):
- Bin2 (bridging integrator 2)
- Ccn3 (cellular communication network factor 3)
- Pdgfb (platelet derived growth factor subunit B)
- Sema5a (semaphorin 5A)

Genes annotated directly: involved in, IBA; ISO (4):
Ccr6, Rhog, Ccr3, Cxcr4

Further genes annotated to more specific terms (125):
AABR07028902.1, Adam8, Alox5, Ano6, Anxa1, Arhgef5, Bsg, C3, C5, C5ar1, Calca, Ccl1, Ccl12, Ccl19, Ccl2, Ccl24, Ccl4, Ccl5, Ccl7, Ccr1, Ch25h, Chga, Cklf, Cnr2, Coro1a,
Coro1b, Coro1c, Csf3r, Ctsg, Cxadr, Cxcl1, Cxcl10, Cxcl11, Cxcl13, Cxcl16, Cxcl17, Cxcl2, Cxcl3, Cxcl6, Cxcl9, Cxcr1, Cxcr2, Cyp7b1, Dpep1, Edn2, Edn3, Ednrb, Egr3, Fcer1g, Fcgr2a,
Ffar2, Flt1, Gab1, Gas6, Gbf1, Gpr15lg, Gpr25, Gpr35, Hmgb1, Hsd3b7, Ifng, Il16, Il17ra, Il17rc, Il1b, Itga9, Itgam, Itgb2, Jaml, Lbp, Lgals3, LOC134481532, Lyst, Mdk, Mmp2,
Mmp9, Msmp, Myo9b, Ninj1, Np4, Nr4a1, Nrp1, Nup85, Parva, Pde4b, Pde4d, Pf4, Pik3ca, Pikfyve, Pla2g1b, Plec, Plekhg5, Ppia, Ppial4d, Ppib, Prex1, Prkca, Ptafr, Ptn, Ptpro,
Rab13, Rpl13a, Rps19, S100a8, S100a9, S1pr1, Sbds, Scg2, Slamf1, Slamf8, Slamf9, Slc12a2, Spp1, Srp54a, Syk, Tafa4, Tgfb2, Tnfsf11, Trem1, Trem3, Trpm2, Trpm4, Vav1, Vav3, Vegfa

Identifier: GO:0060326
Parent terms: is a chemotaxis; is a cell migration; part of cellular response to chemical stimulus
Child terms with annotated genes: leukocyte chemotaxis (133); cell chemotaxis to fibroblast growth factor (1); endothelial cell chemotaxis (11); smooth muscle cell chemotaxis (2)
